RNA-templated DNA biosynthetic process
Sus scrofa, Gene Ontology annotations

A DNA biosynthetic process that uses RNA as a template for RNA-dependent DNA polymerases (e.g. reverse transcriptase) that synthesize the new strand.

Identifier: GO:0006278
Synonyms: RNA-dependent DNA biosynthetic process
Parent terms: is a DNA biosynthetic process
Child terms with annotated genes: telomere maintenance via telomerase (14)
Aspect: biological process
Evidence codes: IEA electronic annotation

Genes annotated directly: involved in, IEA (146):
- A0A5G2RFW3
- A0A5G2QQR4
- A0A5G2R0S8
- A0A8W4FD71
- A0A5G2R1Q6
- A0A5G2QFP6
- A0A5G2R6T8
- F8S321
- A0A5G2Q8T6
- A0A8W4FHS6
- A0A8W4FKW2
- A0A5G2Q8W9
- A0A5G2QN05
- A0A8W4FFF9
- A0A5G2R5W2
- A0A287A798
- A0A5G2QZJ7
- A0A8W4FAI1
- A0A5G2R707
- TERT (telomerase reverse transcriptase)
- A0A5G2QLI8
- A0A5G2RBJ7
- A0A5G2QQ32
- A0A8W4FPM8
- A0A8W4FGW0
- A0A8W4FET2
- A0A286ZRE0
- A0A5G2R6E3
- A0A8W4FKK6
- A0A8W4FIY6
- A0A5G2R364
- A0A5G2QYL1
- A0A5G2QXT9
- A0A8W4FCI1
- A0A5G2RDC0
- A0A5G2QQW9
- TERF2 (telomeric repeat binding factor 2)
- A0A5G2QGT0
- A0A8W4FEX5
- A0A8W4FJC3
- A0A5G2QZG6
- A0A5G2RN55
- A0A8W4FIT4
- A0A5G2QUW0
- A0A5G2Q8M2
- A0A8W4FCE3
- A0A5G2QHU8
- A0A8D0TMC6
- A0A8W4FMW3
- A0A8W4F8C8
- A0A5G2Q7N4
- A0A5G2R009
- A0A8W4FM17
- A0A5G2R9L0
- A0A5G2QFD3
- A0A5G2QES8
- A0A8W4FLV3
- A0A5G2QNP1
- A0A5G2R350
- A0A287A0G8
- A0A8D2BY88
- A0A8W4FKT9
- A0A8W4F853
- A0A287AFM3
- A0A5G2Q7G9
- A0A5G2QXQ4
- A0A8W4FPK4
- A0A5G2RDI1
- A0A5G2R1T9
- A0A5G2QNM1
- A0A5G2QFW4
- A0A5G2QDF7
- A0A5G2QNG2
- A0A5G2R4Q9
- A0A8W4FC41
- A0A5G2R9K1
- A0A5G2RLT5
- A0A5G2QMT4
- A0A8W4FD24
- A0A8W4FQI4
- A0A8W4FNX0
- A0A5G2QNB1
- A0A8W4FKB9
- A0A8W4FJA8
- A0A5G2R2Q6
- A0A8W4FR61
- A0A5G2QXR6
- A0A5G2RG92
- A0A286ZY75
- A0A8W4FEX9
- A0A5G2QUX1
- A0A5G2RKI7
- A0A287BLG7
- A0A8W4FRK0
- A0A5G2RAC5
- A0A5G2QTW4
- A0A8W4FEB8
- A0A5G2R895
- A0A5G2RBF5
- POLQ (DNA polymerase theta)
- A0A5G2QW00
- A0A8W4FNM3
- A0A5G2QI76
- A0A5G2QSJ9
- A0A8W4FIW5
- A0A5G2Q8Q7
- A0A8W4FR79
- A0A5G2QAV7
- A0A5G2RKG6
- A0A8W4F805
- A0A8W4FJX2
- A0A8W4FJ76
- A0A8W4FG91
- A0A8W4FND5
- A0A8W4F7Y8
- A0A5G2RH70
- A0A5G2QH26
- A0A5G2RC19
- A0A8W4FKL6
- A0A5G2RB03
- A0A5G2QRR1
- A0A5G2QWM1
- A0A5G2RF97
- A0A5G2RLG7
- A0A5G2QBF5
- A0A8W4FPX5
- A0A8W4FDC4
- A0A8W4FA51
- A0A8W4F9H2
- A0A8W4FCA6
- A0A5G2QQL0
- A0A5G2R4Q3
- A0A5G2QNC9
- A0A5G2QY93
- A0A5G2QKQ6
- A0A5G2QZP3
- A0A5G2RM13
- A0A5G2R3D3
- A0A5G2QCQ1
- A0A5G2QUM5
- A0A5G2RA61
- A0A5G2R626
- A0A8W4FGJ4
- A0A8D1EXQ9
- A0A8W4FBV6
- A0A5G2R6Z9

Further genes annotated to more specific terms (13):
ACD DKC1 GAR1 HMBOX1 NOP10 POT1 PTGES3 RAD50 RPA1 TEP1 TERF1 WRAP53 XRCC5
